# nucleotide-excision repair complex

Organism: Macaca mulatta
Source: Gene Ontology annotations
Aspect: cellular component
Evidence codes: IBA biological aspect of ancestor; IEA electronic annotation

Any complex formed of proteins that act in nucleotide-excision repair.

Genes annotated directly (1):
- ERCC8 (ERCC excision repair 8, CSA ubiquitin ligase complex subunit): part of, IBA; IEA

Genes annotated directly: part of, IEA (7):
- CUL4A (cullin 4A)
- DDB1 (damage specific DNA binding protein 1)
- ERCC1 (ERCC excision repair 1, endonuclease non-catalytic subunit)
- ERCC4 (ERCC excision repair 4, endonuclease catalytic subunit)
- LOC719262
- RBX1 (ring-box 1)
- XPC (XPC complex subunit, DNA damage recognition and repair factor)

Further genes annotated to more specific terms (6):
RAD23B, ERCC3, BIVM, XPA, SLX4, XRCC1

Identifier: GO:0000109
Parent terms: is a nuclear protein-containing complex
Child terms with annotated genes: nucleotide-excision repair factor 1 complex (3); nucleotide-excision repair factor 3 complex (2); ERCC4-ERCC1 complex (4); XPC complex (2)
